Organism: Homo sapiens
Source: Harmonizome dataset DisGeNET Gene-Disease Associations
Set type: disease
Association: gene-disease associations curated from genetic association studies
Measurement: genetic association by data aggregation from genome-wide association and other genetic association studies

Genes (62):
- BCL2 (BCL2 apoptosis regulator)
- UBASH3B (ubiquitin associated and SH3 domain containing B)
- CYP19A1 (cytochrome P450 family 19 subfamily A member 1)
- CCL2 (C-C motif chemokine ligand 2)
- F9 (coagulation factor IX)
- KRAS (KRas proto-oncogene, GTPase)
- B2M (beta-2-microglobulin)
- RET (ret proto-oncogene)
- VIM (vimentin)
- SLC6A8 (solute carrier family 6 member 8)
- ERBB2 (erb-b2 receptor tyrosine kinase 2)
- CTSD (cathepsin D)
- CMTR2 (cap methyltransferase 2)
- NGFR (nerve growth factor receptor)
- LPA (lipoprotein(a))
- HOXA9 (homeobox A9)
- APOA1 (apolipoprotein A1)
- RAD51 (RAD51 recombinase)
- WDR19 (WD repeat domain 19)
- CA9 (carbonic anhydrase 9)
- GATA3 (GATA binding protein 3)
- PTCH1 (patched 1)
- TAS2R38 (taste 2 receptor member 38)
- PDPN (podoplanin)
- EDNRB (endothelin receptor type B)
- OR10A4 (olfactory receptor family 10 subfamily A member 4)
- CCDC6 (coiled-coil domain containing 6)
- ALK (ALK receptor tyrosine kinase)
- TP53 (tumor protein p53)
- SMAD4 (SMAD family member 4)
- RAB1A (RAB1A, member RAS oncogene family)
- CASP7 (caspase 7)
- NQO1 (NAD(P)H quinone dehydrogenase 1)
- CDKN2A (cyclin dependent kinase inhibitor 2A)
- PGR (progesterone receptor)
- LAMP3 (lysosome associated membrane protein 3)
- MMP9 (matrix metallopeptidase 9)
- MMP14 (matrix metallopeptidase 14)
- CALR (calreticulin)
- NOTCH1 (notch receptor 1)
- L1CAM (L1 cell adhesion molecule)
- MST1R (macrophage stimulating 1 receptor)
- SKP2 (S-phase kinase associated protein 2)
- ANXA6 (annexin A6)
- DLAT (dihydrolipoamide S-acetyltransferase)
- BRCA2 (BRCA2 DNA repair associated)
- DAPK1 (death associated protein kinase 1)
- NANOG (Nanog homeobox)
- AKT1 (AKT serine/threonine kinase 1)
- ESR1 (estrogen receptor 1)
- PTEN (phosphatase and tensin homolog)
- PTGS2 (prostaglandin-endoperoxide synthase 2)
- MT-CO2 (mitochondrially encoded cytochrome c oxidase II)
- GDF15 (growth differentiation factor 15)
- BRCA1 (BRCA1 DNA repair associated)
- TCF3 (transcription factor 3)
- ESR2 (estrogen receptor 2)
- S100A6 (S100 calcium binding protein A6)
- SPHK1 (sphingosine kinase 1)
- CD274 (CD274 molecule)
- CALCR (calcitonin receptor)
- BRAF (B-Raf proto-oncogene, serine/threonine kinase)

Gene set: Locally Recurrent Malignant Neoplasm
Link: https://www.disgenet.org/browser/0/1/0/C2986682
